Organism: Homo sapiens
Source: MSigDB 2026.2.Hs, GO biological process

Members (198):
F5, TBX21, ADCY5, OXT, SH3RF1, PTGER1, WBP2, GRM5, ADCY1, PNKD, PPP1R9B, PARK7, HOXD13, VPS54, CCL21, ACOD1, MMP14, PLN, CYBB, NKX3-1, PRKD1, ERRFI1, LARP1, ANXA7, MAP4K1,
CREB1, SCNN1G, NCF1, LRRK2, AVP, USP8, TBXA2R, GOLPH3, RAP1A, HOXA9, NR1H3, NKX2-2, RPL27, GNAI1, SCNN1A, ANKRD13C, HAGH, GABRB1, AKT1, EDN1, F7, PCNA, HNRNPD, HOXA13, GAS6,
SPHK2, CFTR, PRKN, PTPRC, WNK4, AHR, ITGAM, DEFB104B, GHR, GATD1, AXIN2, UCP3, PIK3CA, SCN11A, TNFSF4, CALR, CCND1, SFRP1, PTGDR2, SOX10, TAT, PCK2, NR3C1, TRERF1, POR,
UBE3A, ASS1, PTGFR, GNRH1, POSTN, CYP1A1, SRR, XRN1, FOS, TFAP4, GBA1, IGFBP7, SLIT3, FOXP1, PRKCA, AANAT, TGFB1, HPCA, EPO, SLC5A5, TGFB2, TGFB3, MIR342, TACR1, HOXA10,
AQP1, PTGER2, HOXA11, TBX2, SIRT1, PTGDR, NCOA4, TDO2, GNAQ, YAP1, JUND, PARP1, BTG2, STK39, DEFB104A, GHSR, FOSB, CCR7, GPI, PIM3, SCNN1B, SCNN1D, AR, CLDN1, CD38,
CSN1S1, CCL19, GNG2, INHBB, PTGER4, NCOA1, TXNIP, AKAP8, SLC12A3, SP1, ADCY6, DSG1, FGF2, CBL, UCP2, ADCY2, CARTPT, KLF9, MSTN, SRD5A1, AKR1C2, BGLAP, CLDN4, CALM3, ADCY8,
GLB1, CFLAR, AIFM1, SRD5A2, CAD, THBS1, CA9, CAV1, GNB1, AVPR1A, PCK1, UGT3A2, FOXO3, SERPINF1, ABHD2, CYBA, NEFL, FBP1, HNF1A, PSPH, ADCY3, ADAM15, HMGCS2, SRC, UCP1,
AKR1C3, GNAS, CASP9, SREBF1, ELK1, FECH, UCN3, FOXP3, HOXB13, TGFBR3, EFCAB6, ATP5F1A, INHBA, CPS1, SPP1, DUSP1, CARD9, SLIT2, TSPO, ABCB4, HCN2, SLC39A9, NASP

Set: GOBP_RESPONSE_TO_KETONE
response to ketone
Exact source: GO:1901654
